octopamine or tyramine signaling pathway
Caenorhabditis elegans, Gene Ontology annotations

A G protein-coupled receptor signaling pathway initiated by octopamine or tyramine binding to their receptor on the surface of a target cell, and ending with the regulation of a downstream cellular process, e.g. transcription, and ending with the regulation of a downstream cellular process. Octopamine and tyramine are decarboxylation products of tyrosine, and are the invertebrate counterparts of the vertebrate adrenergic transmitters.

Identifier: GO:0007211
Synonyms: octopamine or tyramine signalling pathway; octopamine/tyramine signaling pathway
Parent terms: is a G protein-coupled receptor signaling pathway
Child terms with annotated genes: octopamine signaling pathway (2)
Aspect: biological process
Evidence codes: IDA direct assay

Genes annotated directly (2):
- ser-2 (G-protein coupled receptors family 1 profile domain-containing protein;Tyramine receptor Ser-2): involved in, IDA PMID:12354282
- ser-3 (G-protein coupled receptors family 1 profile domain-containing protein): involved in, IDA PMID:18033297

Further genes annotated to more specific terms (2):
- octr-1 (G-protein coupled receptors family 1 profile domain-containing protein)
- ser-6 (G-protein coupled receptors family 1 profile domain-containing protein)
